GO term: adenine salvage
Species: Canis lupus familiaris
Database: Gene Ontology annotations
Description: Any process that generates adenine, 6-aminopurine, from derivatives of it without de novo synthesis.
Identifier: GO:0006168
Synonyms: adenine salvage pathway
Parent terms: is a purine nucleobase salvage; is a adenine biosynthetic process
Aspect: biological process
Evidence codes: IBA biological aspect of ancestor; IEA electronic annotation

Genes annotated directly (1):
- APRT (adenine phosphoribosyltransferase): involved in, IEA; IBA
